Organism: Mus musculus
Source: Alliance of Genome Resources disease annotations
Evidence codes: IEA electronic annotation

Associated genes (7):
- Acod1 (aconitate decarboxylase 1): marker via orthology, IEA based on ACOD1 (Hsa)
- Akt1 (Akt serine/threonine kinase 1): implicated via orthology, IEA based on AKT1 (Hsa)
- Grb7 (growth factor receptor bound protein 7): marker via orthology, IEA based on GRB7 (Hsa)
- Htra1 (HtrA serine peptidase 1): marker via orthology, IEA based on HTRA1 (Hsa)
- Jak2 (Janus kinase 2): implicated via orthology, IEA based on JAK2 (Hsa)
- Slc7a5 (solute carrier family 7 (cationic amino acid transporter, y+ system), member 5): marker via orthology, IEA based on SLC7A5 (Hsa)
- Stat3 (signal transducer and activator of transcription 3): implicated via orthology, IEA based on STAT3 (Hsa)

Further genes annotated to more specific terms (145):
- Abl1 (Abl proto-oncogene 1, non-receptor tyrosine kinase)
- Arid1a (AT-rich interaction domain 1A)
- Atm (ataxia telangiectasia mutated)
- Axin1 (axin 1)
- Azgp1 (alpha-2-glycoprotein 1, zinc)
- Azin1 (antizyme inhibitor 1)
- Bcl2 (B cell leukemia/lymphoma 2)
- Becn1 (beclin 1, autophagy related)
- Birc3 (baculoviral IAP repeat-containing 3)
- Bmi1 (Bmi1 proto-oncogene, polycomb ring finger)
- Bmp6 (bone morphogenetic protein 6)
- Brca1 (breast cancer 1, early onset)
- Brca2 (breast cancer 2, early onset)
- Bst2 (bone marrow stromal cell antigen 2)
- Ca12 (carbonic anhydrase 12)
- Calr (calreticulin)
- Casp8 (caspase 8)
- Cbx8 (chromobox 8)
- Cdc5l (cell division cycle 5-like)
- Cdc5lrt1 (cell division cycle 5 like, retrotransposed 1)
- Cdc5lrt10 (cell division cycle 5 like, retrotransposed 10)
- Cdc5lrt4 (cell division cycle 5 like, retrotransposed 4)
- Cdc5lrt5 (cell division cycle 5 like, retrotransposed 5)
- Cdc5lrt6 (cell division cycle 5 like, retrotransposed 6)
- Cdc5lrt7 (cell division cycle 5 like, retrotransposed 7)
- Cdc5lrt8 (cell division cycle 5 like, retrotransposed 8)
- Cdc5lrt9 (cell division cycle 5 like, retrotransposed 9)
- Cdkn2b (cyclin dependent kinase inhibitor 2B)
- Chrna5 (cholinergic receptor, nicotinic, alpha polypeptide 5)
- Chrna7 (cholinergic receptor, nicotinic, alpha polypeptide 7)
- Chrnb4 (cholinergic receptor, nicotinic, beta polypeptide 4)
- Clptm1l (CLPTM1-like)
- Col14a1 (collagen, type XIV, alpha 1)
- Ctsb (cathepsin B)
- Cxcr4 (C-X-C motif chemokine receptor 4)
- Cyp19a1 (cytochrome P450, family 19, subfamily a, polypeptide 1)
- Cyp1a1 (cytochrome P450, family 1, subfamily a, polypeptide 1)
- Cyp1b1 (cytochrome P450, family 1, subfamily b, polypeptide 1)
- Cyp24a1 (cytochrome P450, family 24, subfamily a, polypeptide 1)
- Cyp26a1 (cytochrome P450, family 26, subfamily a, polypeptide 1)
- Dab2ip (disabled 2 interacting protein)
- Dcc (DCC netrin 1 receptor)
- Dnmt3b (DNA methyltransferase 3B)
- Dpp4 (dipeptidylpeptidase 4)
- Efnb2 (ephrin B2)
- Egfr (epidermal growth factor receptor)
- Ehmt1 (euchromatic histone methyltransferase 1)
- Ehmt2 (euchromatic histone lysine N-methyltransferase 2)
- Emx2 (empty spiracles homeobox 2)
- Epb41l3 (erythrocyte membrane protein band 4.1 like 3)
- Ephb4 (Eph receptor B4)
- Erbb4 (erb-b2 receptor tyrosine kinase 4)
- Ercc1 (excision repair cross-complementing rodent repair deficiency, complementation group 1)
- Ezh2 (enhancer of zeste 2 polycomb repressive complex 2 subunit)
- Fanca (Fanconi anemia, complementation group A)
- Fap (fibroblast activation protein)
- Fas (Fas cell surface death receptor)
- Fat1 (FAT atypical cadherin 1)
- Fes (Fes proto-oncogene, tyrosine kinase)
- Fgfr4 (fibroblast growth factor receptor 4)
- Foxa1 (forkhead box A1)
- Foxp1 (forkhead box P1)
- Fubp1 (far upstream element (FUSE) binding protein 1)
- Ghrl (ghrelin)
- Gpx3 (glutathione peroxidase 3)
- Gpx7 (glutathione peroxidase 7)
- Gstm1 (glutathione S-transferase, mu 1)
- Gstm2 (glutathione S-transferase, mu 2)
- Gstm3 (glutathione S-transferase, mu 3)
- Gstm6 (glutathione S-transferase, mu 6)
- Gstp1 (glutathione S-transferase, pi 1)
- Gstp2 (glutathione S-transferase, pi 2)
- Gstp3 (glutathione S-transferase pi 3)
- Gstt1 (glutathione S-transferase, theta 1)
- Hoxb7 (homeobox B7)
- Idh2 (isocitrate dehydrogenase 2 (NADP+), mitochondrial)
- Junb (jun B proto-oncogene, AP-1 transcription factor subunit)
- Kat2b (K(lysine) acetyltransferase 2B)
- Kdm4c (lysine (K)-specific demethylase 4C)
- Kdm5b (lysine demethylase 5B)
- Kdm6a (lysine (K)-specific demethylase 6A)
- Kdr (kinase insert domain protein receptor)
- Kmt2c (lysine (K)-specific methyltransferase 2C)
- Kmt2d (lysine (K)-specific methyltransferase 2D)
- Krt14 (keratin 14)
- Krt7 (keratin 7)
- Lzts1 (leucine zipper, putative tumor suppressor 1)
- Map3k1 (mitogen-activated protein kinase kinase kinase 1)
- Mbd4 (methyl-CpG binding domain protein 4)
- Mgmt (O-6-methylguanine-DNA methyltransferase)
- Mir10a (microRNA 10a)
- Mir127 (microRNA 127)
- Mir193a (microRNA 193a)
- Mir31 (microRNA 31)
- Mir432 (microRNA 432)
- Mir494 (microRNA 494)
- Mlh1 (mutL homolog 1)
- Mmp12 (matrix metallopeptidase 12)
- Mmp14 (matrix metallopeptidase 14 (membrane-inserted))
- Mmp1a (matrix metallopeptidase 1a (interstitial collagenase))
- Mmp1b (matrix metallopeptidase 1b (interstitial collagenase))
- Mmp2 (matrix metallopeptidase 2)
- Mmp3 (matrix metallopeptidase 3)
- Mmp9 (matrix metallopeptidase 9)
- Msh2 (mutS homolog 2)
- Nos3 (nitric oxide synthase 3, endothelial cell)
- Pagr1a (PAXIP1 associated glutamate rich protein 1A)
- Pbx3 (pre B cell leukemia homeobox 3)
- Psmb9 (proteasome (prosome, macropain) subunit, beta type 9 (large multifunctional peptidase 2))
- Ptch1 (patched 1)
- Ptger2 (prostaglandin E receptor 2 (subtype EP2))
- Ptger3 (prostaglandin E receptor 3 (subtype EP3))
- Ptger4 (prostaglandin E receptor 4 (subtype EP4))
- Ptges (prostaglandin E synthase)
- Ptgs1 (prostaglandin-endoperoxide synthase 1)
- Ptgs2 (prostaglandin-endoperoxide synthase 2)
- Ptprt (protein tyrosine phosphatase receptor type T)
- Rictor (RPTOR independent companion of MTOR, complex 2)
- Rnf6 (ring finger protein (C3H2C3 type) 6)
- Runx1 (runt related transcription factor 1)
- Runx2 (runt related transcription factor 2)
- Runx3 (runt related transcription factor 3)
- Setd5 (SET domain containing 5)
- Slc16a10 (solute carrier family 16 (monocarboxylic acid transporters), member 10)
- Slc1a5 (solute carrier family 1 (neutral amino acid transporter), member 5)
- Slc67a1 (solute carrier family 67 member 1)
- Smo (smoothened, frizzled class receptor)
- Socs1 (suppressor of cytokine signaling 1)
- Sod2 (superoxide dismutase 2, mitochondrial)
- Spen (spen family transcription repressor)
- Sult1a1 (sulfotransferase family 1A, phenol-preferring, member 1)
- Tap1 (transporter 1, ATP-binding cassette, sub-family B (MDR/TAP))
- Tap2 (transporter 2, ATP-binding cassette, sub-family B (MDR/TAP))
- Tert (telomerase reverse transcriptase)
- Tet2 (tet methylcytosine dioxygenase 2)
- Tet3 (tet methylcytosine dioxygenase 3)
- Tgfbr2 (transforming growth factor, beta receptor II)
- Tnfaip3 (tumor necrosis factor, alpha-induced protein 3)
- Tnfrsf10b (tumor necrosis factor receptor superfamily, member 10b)
- Trp53 (transformation related protein 53)
- Vdr (vitamin D (1,25-dihydroxyvitamin D3) receptor)
- Wrap53 (WD repeat containing, antisense to Trp53)
- Wwox (WW domain-containing oxidoreductase)
- Xpo1 (exportin 1)
- Xrcc1 (X-ray repair complementing 1)

Disease: esophageal carcinoma
A esophageal cancer that has material basis in abnormally proliferating cells derives from epithelial cells.
Identifier: DOID:1107
Synonyms: cancer of esophagus; cancer of oesophagus; carcinoma of esophagus; carcinoma of oesophagus; esophageal carcinoma, somatic
Parent terms: is a carcinoma; is a esophageal cancer
Child terms with annotated genes: esophagus squamous cell carcinoma (110); esophagus adenocarcinoma (52); esophagus small cell carcinoma (1)
